Compound: Phenelzine sulfate
Species: Homo sapiens
Database: DSigDB
Evidence: approved drug, PubChem bioassay activity

Targets (12):
- ABCB1 (ATP binding cassette subfamily B member 1)
- AHR (aryl hydrocarbon receptor): AhR Potency (uM) 8.35601 uM; Potency 10.1235 uM; AhR Potency (uM) 21.7561 uM; Potency 30.7314 uM
- AR (androgen receptor): Potency 11.3588 uM
- CYP3A4 (cytochrome P450 family 3 subfamily A member 4): Potency 6.3096 uM
- DRD3 (dopamine receptor D3)
- ESR1 (estrogen receptor 1): Potency 3.2013 uM; Potency 27.3893 uM
- GFER (growth factor, augmenter of liver regeneration): AC50_uM 7.499 uM
- MAOA (monoamine oxidase A)
- MAOB (monoamine oxidase B)
- NFE2L2 (NFE2 like bZIP transcription factor 2): Ratio Potency (uM) 48.7059 uM
- TAAR1 (trace amine associated receptor 1)
- TDP1 (tyrosyl-DNA phosphodiesterase 1): Potency 12.9953 uM
